# Endocrine and other factor-regulated calcium reabsorption

Organism: Rattus norvegicus
Source: miEAA, KEGG mature

microRNAs (2):
rno-miR-1-3p, rno-miR-140-3p
